Organism: Bos taurus
Source: Gene Ontology annotations
Aspect: cellular component
Evidence codes: IEA electronic annotation; ISS sequence or structural similarity

Genes annotated directly (2):
- INHA: part of, IEA
- INHBA: part of, ISS; IEA

GO term: inhibin A complex
Heterodimeric hormone composed of an inhibin alpha subunit complexed with an inhibin beta-A subunit.
Identifier: GO:0043512
Parent terms: is a inhibin complex
